microRNA set: cellular hyperosmotic salinity response (GO:0071475)
Species: Homo sapiens
Database: miEAA, GO Annotations indirect mature

microRNAs (3):
hsa-miR-1226-3p, hsa-miR-342-5p, hsa-miR-34a-5p
